microRNA set: positive regulation of protein exit from endoplasmic reticulum (GO:0070863)
Species: Homo sapiens
Database: miEAA, GO Annotations indirect mature

microRNAs (394):
hsa-miR-455-3p, hsa-miR-6758-5p, hsa-miR-3977, hsa-miR-4751, hsa-miR-5011-3p, hsa-miR-8485, hsa-miR-520b-3p, hsa-miR-8080, hsa-let-7f-5p, hsa-miR-5590-3p, hsa-miR-939-3p, hsa-miR-6499-3p, hsa-miR-4773, hsa-let-7i-5p, hsa-miR-513a-3p, hsa-miR-5698, hsa-miR-302b-5p, hsa-miR-26a-2-3p, hsa-miR-4441, hsa-miR-615-3p, hsa-miR-6858-5p, hsa-miR-100-5p, hsa-miR-196a-5p, hsa-miR-27a-3p, hsa-miR-548au-5p,
hsa-miR-8073, hsa-miR-6876-5p, hsa-miR-4315, hsa-miR-130b-3p, hsa-miR-6500-3p, hsa-miR-208a-5p, hsa-miR-7160-5p, hsa-miR-129-5p, hsa-miR-515-3p, hsa-miR-6884-5p, hsa-miR-3132, hsa-miR-4456, hsa-miR-548av-5p, hsa-miR-520e-3p, hsa-miR-4425, hsa-miR-548b-5p, hsa-miR-519c-3p, hsa-miR-185-5p, hsa-miR-3679-3p, hsa-miR-3927-5p, hsa-miR-6754-5p, hsa-miR-7853-5p, hsa-miR-4632-5p, hsa-miR-98-5p, hsa-miR-365a-5p,
hsa-miR-4789-5p, hsa-miR-1343-3p, hsa-miR-570-3p, hsa-miR-4476, hsa-miR-548ad-3p, hsa-miR-619-3p, hsa-miR-548am-3p, hsa-miR-519a-3p, hsa-miR-519e-3p, hsa-miR-5196-3p, hsa-miR-769-3p, hsa-miR-1281, hsa-miR-548aq-5p, hsa-miR-4763-3p, hsa-miR-548n, hsa-miR-6504-3p, hsa-miR-6818-3p, hsa-miR-1278, hsa-miR-3652, hsa-miR-4724-3p, hsa-miR-6731-5p, hsa-miR-3689a-3p, hsa-miR-599, hsa-miR-520c-3p, hsa-miR-8085,
hsa-miR-548au-3p, hsa-miR-5694, hsa-miR-2355-5p, hsa-miR-3689b-3p, hsa-miR-3665, hsa-miR-6768-5p, hsa-miR-8055, hsa-miR-6829-3p, hsa-miR-122b-5p, hsa-miR-6134, hsa-miR-3666, hsa-miR-6785-5p, hsa-miR-6748-3p, hsa-miR-3131, hsa-miR-3936, hsa-miR-452-3p, hsa-miR-1277-5p, hsa-miR-302e, hsa-miR-423-5p, hsa-miR-548j-3p, hsa-miR-7705, hsa-miR-520f-3p, hsa-miR-3915, hsa-miR-3929, hsa-miR-33b-3p,
hsa-miR-449a, hsa-miR-3143, hsa-miR-4728-5p, hsa-miR-520a-3p, hsa-miR-1262, hsa-miR-3074-5p, hsa-miR-18a-5p, hsa-miR-611, hsa-miR-6747-3p, hsa-miR-6895-3p, hsa-miR-6864-5p, hsa-miR-4736, hsa-miR-4735-3p, hsa-miR-30b-3p, hsa-miR-548aj-3p, hsa-miR-8054, hsa-miR-216b-5p, hsa-miR-519b-3p, hsa-miR-655-5p, hsa-miR-101-3p, hsa-miR-7844-5p, hsa-miR-7851-3p, hsa-miR-3160-5p, hsa-miR-6742-3p, hsa-miR-548o-5p,
hsa-miR-6880-5p, hsa-miR-122-5p, hsa-miR-548j-5p, hsa-miR-6883-5p, hsa-miR-6851-5p, hsa-miR-4306, hsa-miR-4282, hsa-miR-765, hsa-miR-525-5p, hsa-miR-382-5p, hsa-miR-5004-5p, hsa-miR-1976, hsa-miR-4480, hsa-miR-3162-5p, hsa-miR-3713, hsa-miR-3671, hsa-miR-500b-3p, hsa-miR-552-3p, hsa-miR-1207-5p, hsa-miR-548y, hsa-miR-1226-3p, hsa-miR-34b-3p, hsa-miR-3150b-3p, hsa-miR-3976, hsa-miR-193a-3p,
hsa-miR-335-5p, hsa-miR-520a-5p, hsa-miR-1237-3p, hsa-miR-27b-5p, hsa-miR-3529-3p, hsa-miR-607, hsa-miR-302c-5p, hsa-miR-4436b-3p, hsa-miR-105-5p, hsa-miR-548x-3p, hsa-miR-7162-5p, hsa-miR-605-3p, hsa-miR-221-5p, hsa-miR-4799-5p, hsa-miR-3156-5p, hsa-miR-593-3p, hsa-miR-548ap-5p, hsa-miR-3689d, hsa-miR-302d-3p, hsa-miR-181b-5p, hsa-miR-6721-5p, hsa-miR-548bb-5p, hsa-miR-5693, hsa-miR-6875-5p, hsa-miR-7150,
hsa-miR-4457, hsa-miR-197-5p, hsa-miR-3126-5p, hsa-let-7g-5p, hsa-miR-142-5p, hsa-miR-6779-5p, hsa-miR-6879-5p, hsa-miR-1265, hsa-miR-4666a-5p, hsa-miR-3937, hsa-miR-4263, hsa-miR-548k, hsa-miR-302b-3p, hsa-miR-182-3p, hsa-miR-7845-5p, hsa-miR-6126, hsa-miR-6735-5p, hsa-miR-641, hsa-miR-6879-3p, hsa-miR-556-5p, hsa-miR-6793-3p, hsa-miR-301a-3p, hsa-miR-6727-3p, hsa-miR-365b-5p, hsa-miR-34a-5p,
hsa-miR-513b-5p, hsa-miR-4458, hsa-miR-4473, hsa-miR-559, hsa-miR-513c-3p, hsa-miR-520d-3p, hsa-miR-373-3p, hsa-miR-4637, hsa-miR-4644, hsa-miR-30c-2-3p, hsa-miR-548w, hsa-miR-4493, hsa-miR-7152-5p, hsa-miR-136-5p, hsa-miR-3144-3p, hsa-miR-548a-5p, hsa-miR-4671-3p, hsa-miR-6815-3p, hsa-miR-371a-3p, hsa-miR-6729-5p, hsa-miR-4634, hsa-miR-130a-3p, hsa-miR-4735-5p, hsa-miR-6732-3p, hsa-miR-548ar-5p,
hsa-miR-377-3p, hsa-miR-150-5p, hsa-miR-99b-5p, hsa-miR-141-5p, hsa-miR-548am-5p, hsa-miR-23a-5p, hsa-miR-149-5p, hsa-miR-548aq-3p, hsa-miR-6868-5p, hsa-miR-4500, hsa-miR-656-3p, hsa-miR-5702, hsa-miR-302a-3p, hsa-miR-4722-3p, hsa-miR-6799-5p, hsa-miR-6856-5p, hsa-miR-665, hsa-miR-454-3p, hsa-miR-23b-5p, hsa-miR-548av-3p, hsa-miR-7162-3p, hsa-miR-302d-5p, hsa-miR-548i, hsa-miR-6780a-5p, hsa-miR-660-3p,
hsa-miR-6778-3p, hsa-miR-516a-3p, hsa-miR-383-5p, hsa-miR-3606-3p, hsa-miR-887-5p, hsa-miR-5699-3p, hsa-miR-3123, hsa-miR-1224-5p, hsa-miR-516b-3p, hsa-miR-181c-5p, hsa-miR-30c-1-3p, hsa-miR-34c-5p, hsa-miR-99a-5p, hsa-miR-18b-5p, hsa-miR-6888-5p, hsa-miR-7843-5p, hsa-miR-8070, hsa-miR-26a-5p, hsa-miR-28-3p, hsa-miR-7106-5p, hsa-miR-548l, hsa-miR-154-5p, hsa-miR-3133, hsa-let-7c-5p, hsa-miR-143-5p,
hsa-miR-184, hsa-miR-4286, hsa-let-7a-5p, hsa-miR-548ad-5p, hsa-miR-548ay-5p, hsa-miR-125b-2-3p, hsa-miR-1272, hsa-miR-151b, hsa-miR-26a-1-3p, hsa-let-7b-5p, hsa-miR-21-5p, hsa-miR-4430, hsa-miR-4672, hsa-miR-877-5p, hsa-miR-371b-3p, hsa-miR-202-3p, hsa-miR-26b-5p, hsa-miR-302c-3p, hsa-miR-3121-3p, hsa-miR-1248, hsa-miR-6822-5p, hsa-miR-335-3p, hsa-miR-9500, hsa-miR-1260b, hsa-miR-3152-3p,
hsa-miR-6868-3p, hsa-miR-301b-3p, hsa-miR-4279, hsa-miR-181d-5p, hsa-miR-5584-5p, hsa-miR-155-5p, hsa-miR-4708-5p, hsa-miR-181a-5p, hsa-miR-548c-5p, hsa-miR-512-3p, hsa-miR-3199, hsa-miR-576-5p, hsa-miR-6516-3p, hsa-miR-4478, hsa-miR-372-3p, hsa-miR-5003-3p, hsa-miR-4701-3p, hsa-miR-3617-5p, hsa-miR-4650-3p, hsa-miR-128-3p, hsa-miR-6736-5p, hsa-miR-3614-5p, hsa-miR-6791-3p, hsa-miR-151a-5p, hsa-miR-504-3p,
hsa-let-7d-5p, hsa-miR-378a-5p, hsa-miR-548d-5p, hsa-miR-4311, hsa-miR-590-3p, hsa-miR-7161-5p, hsa-miR-193b-3p, hsa-miR-548ak, hsa-miR-539-5p, hsa-miR-6871-5p, hsa-miR-32-3p, hsa-miR-190a-3p, hsa-miR-4421, hsa-miR-4649-5p, hsa-miR-6755-5p, hsa-miR-3135b, hsa-miR-6873-5p, hsa-miR-548ab, hsa-miR-222-5p, hsa-miR-6760-5p, hsa-miR-1273h-5p, hsa-miR-192-5p, hsa-miR-6750-5p, hsa-miR-3616-3p, hsa-miR-449b-5p,
hsa-miR-548g-3p, hsa-miR-3689c, hsa-miR-6882-5p, hsa-miR-1229-3p, hsa-miR-4270, hsa-miR-4795-3p, hsa-miR-4689, hsa-miR-6741-5p, hsa-miR-127-5p, hsa-miR-4759, hsa-miR-548as-5p, hsa-miR-8052, hsa-miR-5011-5p, hsa-miR-548h-5p, hsa-miR-4784, hsa-miR-610, hsa-miR-7847-3p, hsa-miR-377-5p, hsa-miR-1200, hsa-miR-4803, hsa-miR-4775, hsa-miR-4684-5p, hsa-miR-6852-5p, hsa-miR-548ae-5p, hsa-miR-6788-5p,
hsa-miR-149-3p, hsa-miR-342-3p, hsa-miR-6783-3p, hsa-miR-4696, hsa-let-7e-5p, hsa-miR-215-5p, hsa-miR-6086, hsa-miR-548u, hsa-miR-4295, hsa-miR-2053, hsa-miR-485-5p, hsa-miR-548ae-3p, hsa-miR-125a-3p, hsa-miR-582-5p, hsa-miR-548ah-3p, hsa-miR-3180-5p, hsa-miR-208b-5p, hsa-miR-6749-3p, hsa-miR-3161
